CBX8
Homo sapiens, Harmonizome dataset ENCODE Transcription Factor Targets

chromobox homolog 8.  (NCBI Entrez Gene Database, 57332)

Link: http://www.ncbi.nlm.nih.gov/gene/57332
Set type: transcription factor
Association: target gene-transcription factor associations by binding of transcription factor near transcription start site of gene
Measurement: transcription factor DNA-binding by ChIP-seq

Genes (1321):
SEPHS1, SPATA22, PRKCG, VSTM5, HOXC11, PTK7, AK9, KLHL2, NKX3-1, BAMBI, OFD1, CECR3, SIDT1, SLC2A2, NUP214, FLT3, PDX1, SRPRB, LRRC37A5P, IRGC, F5, GAD2, DCAF5, STK39, DGKG,
NOS1AP, MIR2110, BCO1, NPHS1, MIR4288, PTGER2, ITSN1, BTBD17, C2CD4C, KCNS1, LOC286359, SH3BGRL2, LINC00612, LINC00242, CCDC73, TFAP2A, ELN, SETD7, ZC3H13, ZNF638, C12orf75, TAS2R7, ZNF718, BICDL1, CPNE5,
KLF7, EFCAB5, FOXG1, SLC25A26, CDC42EP3, NALF1, RTL9, STON1, SMCHD1, TRPC1, SHCBP1L, PHGDH, ARHGAP5, NOS2, PRPF18, RASSF8, CHRNA9, RFTN2, CLC, PTGER4, MIR4790, PRSS3, TUBA1A, SNX16, TMEM177,
LRRC2, CTRB2, CHN1, PXDC1, EIF5AL1, TMEM106B, PPM1H, FNBP1L, MYCL, FRY, KCNMB4, SMAD7, BHMT2, MIR1306, ARMH4, NAALAD2, PPIL2, SEMA3A, PACRG, ASB13, MARCHF10, ZCCHC18, MET, RHOBTB1, BMAL2,
ANKDD1A, BHMT, NR4A3, TIMP2, LRP2, CYP27C1, A4GALT, HPSE2, PDLIM3, SH3D19, DRGX, EMBP1, IRF4, CTTNBP2, RBIS, GDF10, CEMIP2, ZDHHC23, GATA4, TLX3, PGPEP1L, NECAB1, ETNK2, JAG1, TAGAP,
CXADR, NACA2, PHEX, ANKRD30BL, FOXB1, PLPP1, ATP11AUN, CCT8L2, EVA1C, SOX5, PAGE4, GPR37L1, DPF3, PADI4, OR1J1, HTR7, LINC00574, TPD52, CCDC63, PPP2R3A, RGN, KLK7, PLB1, TBX19, ANTXRL,
ZBTB18, CSF2RB, UMODL1-AS1, HCAR1, ALDH1L2, PPIC, SESTD1, IL17D, ULK4, PLEKHG7, UPK3A, WIPF1, CYMP, HES2, LINC00028, SLC7A3, LAIR2, FAM120A2P, SMAD9, LOC643339, ASB15, OR2K2, ATOH7, KANK1, HOXA11-AS,
ZNF618, LOC729080, ESS2, USP44, ELOVL7, ASCL3, PRTG, C9orf57, BRD3, AACS, RBMS1, GPR137B, MIR1915, EMP1, GATA6, CD8A, BATF, PAX8, TFF3, TBC1D1, ENC1, LOC643923, SKOR1, THEM5, HHLA2,
DCN, ATP2C2, ATP8B1, FRMPD2, CALM1, ZNF827, EEF2KMT, ALX1, ITPR1, OTX2, OPTC, USP17L2, ENAH, FAM167A, FAM107B, PIGA, CHRD, OTX2-AS1, ARSB, PAM, DACH1, TMEM106C, RBM46, MTRNR2L10, RASGEF1B,
LGI1, SNORD114-6, APOL3, AIFM3, CKAP4, CACNG8, ETNPPL, SH3PXD2A, GLDC, EFCAB3, SNORD114-20, HEG1, NPL, BEND2, SASH1, DOCK5, LHX4, RNU5E-1, CDS1, MIR3618, ZDHHC1, HLA-L, LOC100132891, SLC7A4, GPRC5A,
ANKRD26P1, ARHGEF10, TAS2R9, AFAP1, RAB36, LOC100128531, PDGFRA, ZNF74, FARP1, RPL13AP3, PPP3CA-DT, CAP2, MIR1910, TULP1, PODXL, ZNF595, PIK3R3, SERPINE3, KCNJ6, SCARA3, OLIG3, ILDR2, GJA3, TLR2, SERTAD4,
ZFHX4, ARHGEF6, SH2D7, GPR155, KPNA7, JAM3, LPO, HOXD10, FERMT2, IL20RA, JAZF1-AS1, CHRNB3, TMEM35A, UGT1A10, TMEM71, CCDC184, NRP1, SCARF2, NUDT4B, TAS2R42, CALD1, NIN, PTH2R, ABCC11, KLF5,
NODAL, LOC100130301, FIGNL2, TNFRSF11A, SNORD114-7, NEO1, KIF26B, FUT3, ATP1B1, NEDD9, CABLES1, SGCE, PRDM6, TSPAN9, MSRB3, HTR3B, ANKUB1, ANKRD7, TEKT3, SPO11, UBTD2, RBPMS2, PIK3CD, SSPN, BET1,
LINC02381, CA3, MIR34B, FAM151B, SIK1, BCRP2, CCN5, LEUTX, SMAD1, GJC1, ABCG5, PAMR1, OVOL2, HOATZ, JAM2, HIF3A, SHE, DPRXP4, C7orf33, AVEN, LINC02909, UMODL1, ZBTB32, CHST6, KLB,
RAB3IP, ERMN, FMR1, MIR5095, C12orf56, TXLNB, CCDC158, ARFGEF3, SMIM14, PRR5L, CCN6, CETP, SOWAHB, PRXL2A, TMCC2, OPRD1, RPP25, OSBPL1A, SOX21, PRSS41, VSIG1, LHFPL6, LHX6, PTPN21, EIF4E1B,
ENPEP, SCGB1D1, STXBP5L, CCR6, C17orf67, MYOM1, POU3F2, EPHB6, CAMSAP3, SPTBN1, FCAMR, FOXC1, TACR2, MAGED2, LOC284798, SHISAL2B, C1orf21, C1QB, RCAN1, ZBTB8A, HOXA11, NBPF1, BMERB1, FERMT1, WFDC12,
ADCY6, METTL24, RIMKLA, MIR4311, DEFB125, MUC13, CHRNA5, THBS4, FAT1, STEAP2, LRCH1, MARCKS, NXPH4, TMEM176A, FMNL3, CCKAR, CFAP144, RNF125, GORAB, GAB1, MIR1286, CAMK1D, ATXN7L1, ST3GAL6, ALDH3A2,
TAC1, SLC15A3, GPR142, EN2, LOC100129550, TMEM191A, EML1, ATP8A2, VGLL4, ZNF503-AS1, PM20D2, H2BC1, RNF186, MIR934, IGFL3, HES3, FBXO32, PAX7, GZMK, CAMSAP2, COL19A1, ZDHHC8, CDK18, LMOD3, PCP4L1,
PI16, ECT2L, GLIS1, PROKR1, GTSF1L, TMEM202, ZC3H12C, PRELID3A, EVX2, HOXD13, ITGA6, SEPTIN5, HOPX, SPINK2, SNORD114-22, KATNAL2, SCML4, MYH11, AKAP12, LOC285740, SESN3, REP15, FAM171B, MIR4423, RALGPS1,
CFAP65, LRRC18, SLC1A3, ERICH5, ITPR2, MECOM, IGIP, AGTPBP1, TSPAN8, SH3RF2, MIR4457, TNFRSF21, TCL6, SLC41A1, DENND3, EGFLAM, HCAR3, CPN1, NUDT4, RGS2, ABCA15P, KIF19, TFPI2, CMTM5, CGN,
CIMIP2C, COLEC12, DENND11, FGF5, CABP1, SPSB1, SLN, GPR50, ZNF366, DBX1, IKZF3, ATP1A4, GNG12, ENPP6, NPBWR2, MARK1, LOC283856, HOTTIP, PLA2G1B, AKAP7, KIAA1210, MCTP1, MYH6, TANC1, PERM1,
UTS2, GIMAP7, IGFBP7, ABCA5, SERPINE2, LOC284648, BMI1, PABPC3, TG, MIR4526, HMCN1, MSX2P1, RPP38, EDN1, GAGE10, ANKRD55, OR52E2, CLRN2, CRSP8P, TSPAN6, TMEM121B, RAB6D, PTPRU, CCDC160, EGFEM1P,
LOC100506585, FAM81B, EPB41L4A, ARID5B, PAEP, PGM2L1, DLX6-AS1, LINC02872, ANKRD44, MIR575, DNAH8, GNB4, GNGT2, PRKCE, MME, TAFA4, CDC27, SLC6A3, HPGD, ARHGEF7, NBL1, OR6V1, ADAM22, EMC2, UBE2QL1,
LOC646999, LRRK1, PPM1E, MCOLN3, SLC9A2, ACY3, CDK6, TCP11, FNBP1, FOXN3, WIPF3, WASF3, OSR1, NHLH2, FN1, GPR4, GRM8, FRAS1, KLRG2, CIITA, MIR449C, NOTCH2, SAMD11, MIR4508, CCDC92,
EHF, LBP, GALNT8, PDE1B, HERC6, NPY6RP, ARID3B, MSX2, ACVR1B, PKDCC, SLC10A6, ATP10D, NSUN7, LAIR1, APBB1, CAMK2N2, NID2, CHD7, GRIP2, MOXD1, CDCA7, COL9A1, SLC17A8, MSC, SGCG,
CSRP3, FAM89A, FIG4, DUSP26, GSG1, DLX6, LNX1, TMEM45A, TMEM170B, MAP3K15, BTG4, ZNF295-AS1, LPAR3, KRT18P55, RASL12, KIF25, LINC00111, MIR596, LINC00327, MIR4281, COBL, IL15RA, KDM7A, DEPDC7, FLJ41941,
TBX5, XG, MATN2, ZNF488, CD302, ZFHX3, SEMA5B, ANKS1B, EBF4, KIT, PRDM1, ABCG2, LINC00310, MMP28, LRRC43, TPTEP1, SYNE2, ADGRG7, TMEM255B, ADARB2, CDKL5, KIF17, COLGALT2, HCK, SLFN13,
OR6S1, SAMD5, SLC25A18, MMP25, SNCAIP, RIPPLY2, DEPTOR, MYT1, DEUP1, ZDHHC14, ERO1B, DNAI2, STK33, LZTFL1, ZNF608, LINC01558, TRPM6, TCF7L1, SNORD114-21, USP18, LOC100129534, B4GALNT3, ARLN, LHX1, GALNT16,
CCNO, LINC01618, CCND1, ADGRV1, GBX1, CNR1, FFAR2, DZIP1, CXCL11, PROK1, MIR3973, OSBPL6, DMRTB1, FHAD1, C3orf70, APLN, PKP1, SAA4, CXCL10, SLC14A1, ARHGEF10L, ERN2, CFAP97D1, FAM238C, NR3C2,
KITLG, KRT24, TLR10, VSX2, GJD4, KLK14, CRACDL, TMOD1, FZD1, ABCC2, ZFYVE9, DCHS1, GASK1A, KRT222, AGR3, SIX6, CECR2, TUBB2B, AOX2P, DPYD, PITPNC1, STK32C, GNAO1-AS1, INSR, MAT1A,
PRDM12, NFIL3, VSNL1, LRRIQ4, OR10A5, FNDC4, HTR2A, MSGN1, OPHN1, LAMC1, LGR4, MIR34C, CA13, OXR1, IL5RA, CLDN25, NEK3, BACE1, C11orf96, PRDM14, SLC32A1, ARHGAP10, MAP7, KLHL22, RSPO1,
VCAN, CHRM1, FRZB, THBS2, FGD4, PCYT1B, DRP2, EMX1, EWSAT1, CCDC175, BHLHE41, SNTB2, PODN, FYN, FAM238A, RNU5D-1, POM121L4P, FAM201A, AFTPH, LGALS8, FST, SFRP2, ITGA9, KCNJ15, HPCAL4,
LOC646903, MIR650, ANKRD19P, RAPH1, SGK3, LOC148709, ZDBF2, SLC16A10, AZIN2, FGF2, STOX1, PTTG2, LOC285889, MIR9-2HG, TMEM150C, ALPK2, ERG, LINC00273, TPST1, GSDME, GPR87, OR4F15, NR2F1, EGLN1, OTOP1,
PPP1R14C, ADGRB2, ARSL, ANKRD29, ASPA, CASK, DLG2, GNAZ, TMEM229B, TRIM36, EML6, UBE2L3, PRICKLE1, MRC2, LYST, GGTA1P, SCUBE3, PDZK1, PJA1, PPP1R13B, FCAR, NKX6-1, MGAT4A, CSH1, CECR7,
LOC154449, FGF9, CCDC186, ABCC6P1, ERGIC2, TMEM65, FGL2, BEX3, ALX3, PPFIBP1, MARVELD3, TRERF1, STX11, GPX8, GLB1L3, MIR4788, KLHDC8A, USP49, LAMC3, PTGIS, LOC100133286, RELN, LHX5, KCNG3, VTRNA2-1,
ARVCF, CLTRN, SLC30A3, TMSB15A, MIR1915HG, TLL2, MYO5A, TMEM140, SPECC1, SLC4A11, ZBP1, SHC4, P2RY6, BTC, PCNX1, SRGAP1, NEXN, CA7, VLDLR, IRF5, CXCL1, ARMCX2, C2orf15, NDP, PKD2,
CDH26, LONRF2, ROCK1, SLC44A1, HDAC9, HABP4, SEMG2, GRK5, DPPA5, APPL1, MPZL2, KRT27, MT1L, CTRB1, FMNL2, OCLN, TMEM158, CNDP1, TMEM38B, LOC729739, SLC45A2, S1PR1, CCR5, OR7G2, ZNF521,
SYT2, SLAIN1, KRT35, IL1R2, LHFPL2, NIPAL4, DSG3, FOXP3, CD300LD-AS1, RPP38-DT, TCEAL7, F2RL1, CALCR, SGCB, SACS, PREX2, PLA2G5, ETV5, SSX3, PAX2, MIR663B, PCDHGA11, POU6F2, KRTDAP, GCM1,
F3, RAB29, FAM131B, SGMS2, KLK3, ABHD12B, MIR578, MIR604, GSG1L, DMGDH, ANKH, FABP2, PERP, SVOPL, LGI3, TSPAN33, MDGA1, SP9, SMPDL3A, TTC12, MTUS1, CDK15, ASB14, ROCK1P1, EPHA8,
RFX8, GFI1, HOXC12, KCNIP1, ZMYND11, RXFP1, RECK, CBX2, ABRA, PPM1F, NOTCH2NLA, PRDX1, OAS3, KICS2, CNPY1, RTN4RL2, SCIN, SLC22A24, PHACTR2, CLUL1, ABCG1, TRABD2A, TMEM40, SHROOM3, HTR1D,
KCNMB1, RBP1, GCKR, TCP10L, CMTM6, DEFB136, SLC45A3, ANKRD62P1-PARP4P3, EMILIN2, GARIN1A, GATA3, DNAJC22, CAPN9, MIR130B, APOH, PHF24, PDK3, SLC25A43, FZD3, SPP1, AKAP5, NECTIN1, LOC145837, GPR27, PYGO1,
ZBTB8B, SCD5, CFAP74, LRRD1, CDKN1A, GRK3, CLRN1, ELOVL2, LOC284950, LRP12, RARB, PAPLN, PLEKHO1, CALHM4, CABYR, UNCX, LBH, RNF144B, ABI3, CCR8, NPAS3, DAO, MIR3650, SNORD113-7, L3MBTL1,
MATK, LECT2, FRG1, PLA2G2D, KRTAP10-3, FAXC, ZAN, SLC25A52, CA4, ASNSD1, SERTAD4-AS1, LOC494141, MYO6, BTBD9, BCO2, DNAH17, APCDD1L, DGCR5, SNAI2, MIR4729, PPP4R4, COLQ, DUSP3, CTNNB1, LOC375196,
NUGGC, C14orf39, KRTAP10-7, REST, HCRTR1, BCAR3, ART3, MAP7D2, ZW10, TBC1D16, WHRN, METTL21C, MIR301B, SLC6A5, JAZF1, SOBP, FABP1, NKAPP1, XGY2, PTPN13, RTN4R, SPIC, DUSP19, MIR208A, NPPB,
SCN8A, RFTN1, PI4KA, CIDEA, RGS9, MCF2L, MANSC4, TRARG1, SRGAP3, NTN4, PROSER2, KBTBD11, STARD5, MIR424, ACP7, BEND6, CARD14, KSR2, ADAMTS9, ADGRB3, MS4A15, GRIK1, SLC4A1, ITGB5, ASB11,
LOC653653, RPL38, LOC63930, LEMD1, RPRML, NCAM1, TMEM151B, S100B, TESK2, LRFN5, TPH1, GJB3, DGAT2L6, MAB21L1, TBX15, BCR, DKK4, CHRNB4, TMED11P, MICAL3, SCP2, CBX3P2, GPNMB, BANF2, ITIH5,
LRRTM1, AMPD1, KRABD1, H2AC1, TEKT1, PPP3CA, CDH3, PPFIA1, ETV3L, CLMN, ABHD17C, MIR9-2, SLC38A1, MAPRE2, TLCD5, PGAP1, MAPK1, TRAPPC2, GAS2, SNX31, MIR663A, TDRD10, PHF21B, TOP3B, ADARB1,
CST11, PRKCZ, STON1-GTF2A1L, SV2B, CHST4, UCMA, SYTL2, ARHGAP5-AS1, OLIG2, TNFRSF19, TMEM174, RUBCNL, EFHD2, LGALS3, CDC20B, RNF138P1, HRK, TMEM154, SLC30A4, FRMD6-AS1, RIPK4, CBX7, PRAC1, MIR4476, PNOC,
ENTREP1, TMEM108, FBP1, FHOD3, PRDM2, TAL1, LINC01600, ABCG8, PPP1R42, ANXA13, DMRTA2, FBLN5, ARHGAP24, USP9X, ITGA2, RHCG, ANK3, ACOXL, KIF1B, PFN2, TCEAL1, GPR161, CDCA7L, RTKN2, MYH16,
SMARCA1, DDC, RBM47, HESX1, SNCB, DMXL2, LONRF3, NANOG, USP13, SDF2L1, DNAH12, RBPMS, VASH1, CBR3, ZPBP2, GNG7, MIR449B, ZCCHC12, SC5D, MAMLD1, ITGAD, MIR449A, FLT4, SLC16A9, LOC100288974,
DGKZ, HOXD9, PDE9A, SLC19A4P, MCF2L-AS1, CST13P, MSI1, TNFAIP6, PRRT4, MIR1537, SLC2A5, MIR3665, LAMC2, MYOC, CYS1, ERVMER34-1, ANKRD33B, B3GALT5-AS1, ACSBG1, IGLL5, ZDHHC11, CHI3L2, PHOX2B, PARD3, GLS2,
VCF2, TMT1B, GNAO1, CCDC40, HCAR2, QRFP, GPR137C, C1S, DACT1, CACNB4, CERS6, SLC18A2, GLT8D2, AGR2, RNF222, ASB4, TMC2, GNG11, ZNF536, KIAA1549, GJC3, CMKLR2, SCGB1D4, GLB1L2, HS6ST3,
TAT, OLFML3, FZD6, TSPAN5, CLTCL1, MPP2, PLXDC2, NKX2-4, MEIS3, CLRN1-AS1, MYOF, LEF1, LINC00163, PRSS35, CYTIP, CRACD, TMEM181, ADRA2B, NEUROG2, RAB14, TMEM266
